Patent ductus arteriosus (part 2 of 2)
Homo sapiens, Human Phenotype Ontology gene annotations

In utero, the ductus arteriosus (DA) serves to divert ventricular output away from the lungs and toward the placenta by connecting the main pulmonary artery to the descending aorta. A patent ductus arteriosus (PDA) in the first 3 days of life is a physiologic shunt in healthy term and preterm newborn infants, and normally is substantially closed within about 24 hours after bith and completely closed after about three weeks. Failure of physiologcal closure is referred to a persistent or patent ductus arteriosus (PDA). Depending on the degree of left-to-right shunting, PDA can have clinical consequences.

Identifier: HP:0001643
Synonyms: Ductus arteriosus; Patent ductus Botalli; PDA; Persistent arterial duct; Persistent ductus arteriosus
Parent terms: is a Congenital malformation of the great arteries
Child terms with annotated genes: Patent ductus arteriosus after birth at term (7); Patent ductus arteriosus after premature birth (1)

Genes with this phenotype in their diseases, continued:
- MGAT2: MGAT2-CDG (ORPHA:79329, occasional)
- MID1: Opitz GBBB syndrome (ORPHA:2745, occasional)
- MKKS: McKusick-Kaufman syndrome (ORPHA:2473, occasional)
- MKS1: Meckel syndrome, type 1 (OMIM:249000)
- MMP23B (matrix metallopeptidase 23B): 1p36 deletion syndrome (ORPHA:1606, occasional)
- MRAS: Noonan syndrome (ORPHA:648, very rare)
- MRPS16: combined oxidative phosphorylation defect type 2 (OMIM:610498, 1/1)
- MSL2: Karayol-Borroto-Haghshenas neurodevelopmental syndrome (OMIM:620985, 1/1)
- MYCN: Feingold syndrome type 1 (OMIM:164280, 9/77); Feingold syndrome type 1 (ORPHA:391641, occasional)
- MYH11: Familial aortic dissection (ORPHA:229, frequent); megacystis-microcolon-intestinal hypoperistalsis syndrome 2 (OMIM:619351, 1/1); aortic aneurysm, familial thoracic 4 (OMIM:132900, 7/28); 1 more
- MYH7: Ebstein malformation of the tricuspid valve (ORPHA:1880, frequent)
- MYLK: Familial thoracic aortic aneurysm and aortic dissection (ORPHA:91387, occasional)
- MYOCD (myocardin): megabladder, congenital (OMIM:618719, 1/14)
- MYRF: cardiac-urogenital syndrome (OMIM:618280, 1/2)
- NAA10: Ogden syndrome (OMIM:300855, 2/8)
- NAA20: intellectual developmental disorder, autosomal recessive 73 (OMIM:619717, 1/5)
- NADSYN1: vertebral, cardiac, renal, and limb defects syndrome 3 (OMIM:618845, 1/3)
- NCF1 (neutrophil cytosolic factor 1): Williams syndrome (ORPHA:904, occasional)
- NEDD4L (NEDD4 like E3 ubiquitin protein ligase): Periventricular nodular heterotopia (ORPHA:98892, frequent)
- NEK8: Renal-hepatic-pancreatic dysplasia (ORPHA:294415, occasional)
- NFIX: Marshall-Smith syndrome (OMIM:602535, 1/17)
- NKX2-5: Hypoplastic left heart syndrome (ORPHA:2248, occasional); Ventricular Septal Defect 3 (OMIM:614432, 1/1)
- NODAL (nodal growth differentiation factor): heterotaxy, visceral, 5, autosomal (OMIM:270100, 4/14)
- NONO: intellectual developmental disorder, X-linked, syndromic 34 (OMIM:300967, 2/3); Macrocephaly-intellectual disability-left ventricular non compaction syndrome (ORPHA:466791, occasional)
- NOTCH2: acroosteolysis dominant type (OMIM:102500, 2/9); Hajdu-Cheney syndrome (ORPHA:955, occasional)
- NOTCH3: autosomal recessive cerebral arteriopathy with subcortical infarcts and leukoencephalopathy 1 (OMIM:621295, 1/1); lateral meningocele syndrome (OMIM:130720, 2/6)
- NPHP3: Renal-hepatic-pancreatic dysplasia (ORPHA:294415, occasional); Meckel syndrome 7 (OMIM:267010, 2/7); Renal-Hepatic-Pancreatic Dysplasia 1 (OMIM:208540)
- NRAS: Noonan syndrome (ORPHA:648, very rare)
- NSD1 (nuclear receptor binding SET domain protein 1): Sotos syndrome (ORPHA:821, occasional); Sotos syndrome (OMIM:117550, 12/18)
- OCLN: pseudo-TORCH syndrome 1 (OMIM:251290, 2/5)
- PACS1: Schuurs-Hoeijmakers syndrome (OMIM:615009); Schuurs-Hoeijmakers syndrome (ORPHA:329224, occasional)
- PAK2: Knobloch syndrome 2 (OMIM:618458, 1/2); Knobloch syndrome (ORPHA:1571, occasional)
- PALB2 (partner and localizer of BRCA2): Fanconi anemia (ORPHA:84, occasional)
- PAN2: developmental delay with variable cardiac and renal congenital anomalies and dysmorphic facies (OMIM:621384, 1/1)
- PCGF2: turnpenny-fry syndrome (OMIM:618371)
- PCNT: Microcephalic osteodysplastic primordial dwarfism type II (ORPHA:2637, occasional)
- PDPN: 1p36 deletion syndrome (ORPHA:1606, occasional)
- PEX1: peroxisome biogenesis disorder 1A (Zellweger) (OMIM:214100, 1/1)
- PEX19: peroxisome biogenesis disorder 12A (Zellweger) (OMIM:614886, 1/1)
- PHGDH: Neu-Laxova syndrome 1 (OMIM:256520)
- PIGA: multiple congenital anomalies-hypotonia-seizures syndrome 2 (OMIM:300868, 1/2)
- PIGN: multiple congenital anomalies-hypotonia-seizures syndrome 1 (OMIM:614080); Multiple congenital anomalies-hypotonia-seizures syndrome (ORPHA:280633, occasional)
- PIGT: multiple congenital anomalies-hypotonia-seizures syndrome 3 (OMIM:615398); Intellectual disability-seizures-hypophosphatasia-ophthalmic-skeletal anomalies syndrome (ORPHA:369837, occasional)
- PIK3CA: Capillary-lymphatic-venous malformation with segmental distribution (ORPHA:90308, occasional)
- PLAGL1: Paternal uniparental disomy of chromosome 6 syndrome (ORPHA:96191, occasional)
- PLCB3: spondylometaphyseal dysplasia with corneal dystrophy (OMIM:618961, 2/2)
- PLXND1: Common arterial trunk (ORPHA:3384, occasional)
- POGZ: intellectual disability-microcephaly-strabismus-behavioral abnormalities syndrome (OMIM:616364, 3/19)
- POLR1A: acrofacial dysostosis Cincinnati type (OMIM:616462, 1/3)
- POLR1B: Treacher-Collins syndrome (ORPHA:861, occasional)
- POLR1C: Treacher-Collins syndrome (ORPHA:861, occasional)
- POLR1D: Treacher-Collins syndrome (ORPHA:861, occasional)
- PPFIBP1: neurodevelopmental disorder with seizures, microcephaly, and brain abnormalities (OMIM:620024, 7/19)
- PPP1CB: Noonan syndrome-like disorder with loose anagen hair 2 (OMIM:617506)
- PRDM13: pontocerebellar hypoplasia, IIA 17 (OMIM:619909, 1/8)
- PRDM16: 1p36 deletion syndrome (ORPHA:1606, occasional)
- PRDM6: patent ductus arteriosus 3 (OMIM:617039)
- PRIM1: primordial dwarfism-immunodeficiency-lipodystrophy syndrome (OMIM:620005, 1/5)
- PRKCZ (protein kinase C zeta): 1p36 deletion syndrome (ORPHA:1606, occasional)
- PRKG1: Familial thoracic aortic aneurysm and aortic dissection (ORPHA:91387, occasional)
- PSMD12: Stankiewicz-Isidor syndrome (OMIM:617516, 2/4)
- PTBP1: STAD syndrome (OMIM:621495, 2/2)
- PTEN: Juvenile polyposis of infancy (ORPHA:79076, occasional)
- PTPN11: Noonan syndrome (ORPHA:648, very rare); Noonan syndrome 1 (OMIM:163950)
- PUF60: 8q24.3 microdeletion syndrome (ORPHA:508488, occasional)
- RAB23: Carpenter syndrome (ORPHA:65759, occasional); RAB23-related Carpenter syndrome (OMIM:201000)
- RAC1: intellectual developmental disorder, autosomal dominant 48 (OMIM:617751, 1/5); Microcephaly-corpus callosum and cerebellar vermis hypoplasia-facial dysmorphism-intellectual disability syndrome (ORPHA:500159, occasional)
- RAD51: Fanconi anemia (ORPHA:84, occasional)
- RAD51C: Fanconi anemia (ORPHA:84, occasional)
- RAF1: Noonan syndrome (ORPHA:648, very rare)
- RAP1B: thrombocytopenia 11 with multiple congenital anomalies and dysmorphic facies (OMIM:620654, 1/4)
- RASA2: Noonan syndrome (ORPHA:648, very rare)
- RBM8A: thrombocytopenia-absent radius syndrome (OMIM:274000, 1/34)
- RBP4: progressive retinal dystrophy due to retinol transport defect (OMIM:615147)
- RBSN: congenital myelofibrosis with anemia, neutropenia, developmental delay, and ocular abnormalities (OMIM:620939, 1/3)
- RERE: 1p36 deletion syndrome (ORPHA:1606, occasional); neurodevelopmental disorder with or without anomalies of the brain, eye, or heart (OMIM:616975, 1/10)
- RFC2: Williams syndrome (ORPHA:904, occasional)
- RFWD3: Fanconi anemia (ORPHA:84, occasional)
- RIT1: Noonan syndrome 8 (OMIM:615355, 4/28); Noonan syndrome (ORPHA:648, very rare)
- RPL11: Diamond-Blackfan anemia 7 (OMIM:612562)
- RPL5: Diamond-Blackfan anemia 6 (OMIM:612561)
- RPS26: Diamond-Blackfan anemia 10 (OMIM:613309, occasional)
- RRAS: Noonan syndrome (ORPHA:648, very rare)
- RRAS2: Noonan syndrome (ORPHA:648, very rare)
- RREB1: 22q11.2 deletion syndrome (ORPHA:567, occasional)
- RSPRY1: Progressive spondyloepimetaphyseal dysplasia-short stature-short fourth metatarsals-intellectual disability syndrome (ORPHA:457395, occasional)
- SALL1: Townes-Brocks syndrome (ORPHA:857, occasional)
- SALL4: IVIC syndrome (OMIM:147750, 1/26)
- SAMD9 (sterile alpha motif domain containing 9): MIRAGE syndrome (OMIM:617053, 3/11)
- SEC24C: 22q11.2 deletion syndrome (ORPHA:567, occasional)
- SEMA3E (semaphorin 3E): CHARGE syndrome (ORPHA:138, frequent)
- SF3B2: craniofacial microsomia 1 (OMIM:164210)
- SF3B4: Nager acrofacial dysostosis (OMIM:154400, occasional)
- SHANK3: Phelan-McDermid syndrome (OMIM:606232, occasional)
- SIK3: spondyloepimetaphyseal dysplasia, Krakow type (OMIM:618162, 1/2)
- SIX6: anophthalmia/microphthalmia-esophageal atresia syndrome (OMIM:206900)
- SKI (SKI proto-oncogene): 1p36 deletion syndrome (ORPHA:1606, occasional)
- SKIC2: Trichohepatoenteric syndrome (ORPHA:84064, very rare)
- SKIC3: Trichohepatoenteric syndrome (ORPHA:84064, very rare)
- SLC25A24: Gorlin-Chaudhry-Moss syndrome (ORPHA:2095, frequent); Fontaine progeroid syndrome (OMIM:612289, 1/4)
- SLC29A3: H syndrome (OMIM:602782, 1/8)
- SLC6A1 (solute carrier family 6 member 1): Proximal 3p25.3 microdeletion syndrome (ORPHA:435638, occasional)
- SLC6A11: Proximal 3p25.3 microdeletion syndrome (ORPHA:435638, occasional)
- SLX4: Fanconi anemia (ORPHA:84, occasional)
- SMAD2: congenital heart defects, multiple types, 8, with or without heterotaxy (OMIM:619657, 2/2); Loeys-Dietz syndrome (ORPHA:60030, very frequent); Familial thoracic aortic aneurysm and aortic dissection (ORPHA:91387, occasional)
- SMAD3: Aneurysm-osteoarthritis syndrome (ORPHA:284984, very rare); aneurysm-osteoarthritis syndrome (OMIM:613795, 1/33); Loeys-Dietz syndrome (ORPHA:60030, very frequent); 1 more
- SMAD4: Myhre syndrome (OMIM:139210, 5/11); Familial thoracic aortic aneurysm and aortic dissection (ORPHA:91387, occasional)
- SMARCA2 (SWI/SNF related BAF chromatin remodeling complex subunit ATPase 2): blepharophimosis-impaired intellectual development syndrome (OMIM:619293, 1/13)
- SMARCA4: intellectual disability, autosomal dominant 16 (OMIM:614609, 2/12); Coffin-Siris syndrome (ORPHA:1465, occasional)
- SMARCB1: Coffin-Siris syndrome (ORPHA:1465, occasional)
- SMARCC2: Coffin-Siris syndrome (ORPHA:1465, occasional)
- SMARCD1: Coffin-Siris syndrome (ORPHA:1465, occasional)
- SMARCE1: Coffin-Siris syndrome (ORPHA:1465, occasional)
- SMC3 (structural maintenance of chromosomes 3): Cornelia de Lange syndrome 3 (OMIM:610759, 1/16)
- SMC5: Atelis syndrome 2 (OMIM:620185, 1/4)
- SNRPB: cerebrocostomandibular syndrome (OMIM:117650)
- SNRPN: Prader-Willi syndrome due to translocation (ORPHA:177907, occasional)
- SNX14: Intellectual disability-coarse face-macrocephaly-cerebellar hypotrophy syndrome (ORPHA:397709, occasional)
- SON: ZTTK syndrome (OMIM:617140, 1/7)
- SOS1: Noonan syndrome (ORPHA:648, very rare)
- SOS2: Noonan syndrome (ORPHA:648, very rare)
- SOX11: Coffin-Siris syndrome (ORPHA:1465, occasional)
- SOX17: primary pulmonary hypertension 7 (OMIM:621248, 10/10)
- SOX2: anophthalmia/microphthalmia-esophageal atresia syndrome (OMIM:206900); Anophthalmia/microphthalmia-esophageal atresia syndrome (ORPHA:77298, occasional)
- SOX4 (SRY-box transcription factor 4): Coffin-Siris syndrome (ORPHA:1465, occasional)
- SPECC1L: SPECC1L-related hypertelorism syndrome (ORPHA:1519, occasional)
- SPEN: 1p36 deletion syndrome (ORPHA:1606, occasional)
- SPRED2: Noonan syndrome (ORPHA:648, very rare)
- SSR4: SSR4-CDG (ORPHA:370927, very rare)
- STAG2: Holoprosencephaly 13, X-linked (OMIM:301043, 1/12)
- STRA6 (signaling receptor and transporter of retinol STRA6): microphthalmia, syndromic 9 (OMIM:601186, 1/3)
- STX1A: Williams syndrome (ORPHA:904, occasional)
- STXBP1: 9q33.3q34.11 microdeletion syndrome (ORPHA:495818, occasional)
- SUCLG1: Fatal infantile lactic acidosis with methylmalonic aciduria (ORPHA:17, very rare)
- SUPT16H (SPT16 homolog, facilitates chromatin remodeling subunit): neurodevelopmental disorder with dysmorphic facies and thin corpus callosum (OMIM:619480, 1/5)
- TALDO1: transaldolase deficiency (OMIM:606003)
- TBC1D24: DOORS syndrome (OMIM:220500, 2/30)
- TBL2: Williams syndrome (ORPHA:904, occasional)
- TBX1: 22q11.2 deletion syndrome (ORPHA:567, occasional); DiGeorge syndrome (OMIM:188400)
- TBX2: vertebral anomalies and variable endocrine and T-cell dysfunction (OMIM:618223, 1/4)
- TBX4: 17q23.1q23.2 microdeletion syndrome (ORPHA:261279, frequent)
- TBX5: Holt-Oram syndrome (ORPHA:392, occasional); Holt-Oram syndrome (OMIM:142900, 9/53)
- TCOF1: Treacher-Collins syndrome (ORPHA:861, occasional)
- TFAP2B: Char syndrome (OMIM:169100); Char syndrome (ORPHA:46627, very frequent); patent ductus arteriosus 2 (OMIM:617035, 6/6)
- TGFB2: Loeys-Dietz syndrome (ORPHA:60030, very frequent); Familial thoracic aortic aneurysm and aortic dissection (ORPHA:91387, occasional)
- TGFB3: Loeys-Dietz syndrome (ORPHA:60030, very frequent); Familial thoracic aortic aneurysm and aortic dissection (ORPHA:91387, occasional)
- TGFBR1: Loeys-Dietz syndrome (ORPHA:60030, very frequent); Familial thoracic aortic aneurysm and aortic dissection (ORPHA:91387, occasional)
- TGFBR2 (transforming growth factor beta receptor 2): Loeys-Dietz syndrome (ORPHA:60030, very frequent); Familial thoracic aortic aneurysm and aortic dissection (ORPHA:91387, occasional)
- THOC6: THOC6-related developmental delay-microcephaly-facial dysmorphism syndrome (ORPHA:363444, occasional); THOC6-related developmental delay-microcephaly-facial dysmorphism syndrome (OMIM:613680, 1/4)
- THSD1 (thrombospondin type 1 domain containing 1): lymphatic malformation 13 (OMIM:620244, 2/5)
- THSD4: Familial thoracic aortic aneurysm and aortic dissection (ORPHA:91387, occasional)
- TKT: Transketolase deficiency (ORPHA:488618, occasional); transketolase deficiency (OMIM:617044, 1/5)
- TM2D3: neurocardiorenal malformation syndrome (OMIM:621379, 1/4)
- TMCO1: craniofacial dysmorphism, skeletal anomalies, and impaired intellectual development 1 (OMIM:213980, occasional)
- TMEM270: Williams syndrome (ORPHA:904, occasional)
- TMEM94: intellectual developmental disorder with cardiac defects and dysmorphic facies (OMIM:618316, 3/10)
- TMTC3: Periventricular nodular heterotopia (ORPHA:98892, frequent)
- TP63: ankyloblepharon-ectodermal defects-cleft lip/palate syndrome (OMIM:106260)
- TRA2B: Ramond-Elliott neurodevelopmental syndrome (OMIM:621421, 1/12)
- TRAF7: cardiac, facial, and digital anomalies with developmental delay (OMIM:618164, 28/49)
- TRIM33: Dislocation of the hip-dysmorphism syndrome (ORPHA:2412, occasional)
- TRIO: intellectual developmental disorder, autosomal dominant 44, with microcephaly (OMIM:617061, 1/4)
- TRIP11: Odontochondrodysplasia (ORPHA:166272, occasional)
- TRIP4 (thyroid hormone receptor interactor 4): spinal muscular atrophy with congenital bone fractures 1 (OMIM:616866, 3/4)
- TRPV6: hyperparathyroidism, transient neonatal (OMIM:618188, 1/6)
- TRRAP: developmental delay with or without dysmorphic facies and autism (OMIM:618454, 3/24)
- TSFM: fatal mitochondrial disease due to combined oxidative phosphorylation defect type 3 (OMIM:610505, 1/2)
- TWIST1: Sweeney-Cox syndrome (OMIM:617746, 1/2)
- UBE2A (ubiquitin conjugating enzyme E2 A): X-linked intellectual disability, Nascimento type (ORPHA:163956, occasional)
- UBE2T (ubiquitin conjugating enzyme E2 T): Fanconi anemia (ORPHA:84, occasional)
- UBE4B: 1p36 deletion syndrome (ORPHA:1606, occasional)
- UBR7: Li-Campeau syndrome (OMIM:619189, 2/7)
- UFC1: neurodevelopmental disorder with spasticity and poor growth (OMIM:618076, 1/8)
- UFD1: 22q11.2 deletion syndrome (ORPHA:567, occasional)
- UGGT1: Congenital disorder of glycosylation, type IICC (OMIM:621381, 3/3)
- UMPS: Hereditary orotic aciduria (ORPHA:30, frequent)
- USP18: pseudo-TORCH syndrome 2 (OMIM:617397, 2/5)
- USP9X: intellectual developmental disorder, X-linked 99, syndromic, female-restricted (OMIM:300968); X-linked female restricted facial dysmorphism-short stature-choanal atresia-intellectual disability (ORPHA:480880, occasional)
- VPS33A: mucopolysaccharidosis-plus syndrome (OMIM:617303, 8/18); Mucopolysaccharidosis-like syndrome with congenital heart defects and hematopoietic disorders (ORPHA:505248, frequent)
- VPS37D: Williams syndrome (ORPHA:904, occasional)
- WAC: Facial dysmorphism-developmental delay-behavioral abnormalities syndrome due to 10p11.21p12.31 microdeletion (ORPHA:284169, occasional)
- WBP4: NEURODEVELOPMENTAL DISORDER WITH HYPOTONIA, FEEDING DIFFICULTIES, FACIAL DYSMORPHISM, AND BRAIN ABNORMALITIES (OMIM:620852, 1/8)
- WDPCP: Heart defect-tongue hamartoma-polysyndactyly syndrome (ORPHA:1338, very frequent)
- WDR35: cranioectodermal dysplasia 2 (OMIM:613610)
- WDR37: neurooculocardiogenitourinary syndrome (OMIM:618652, 2/5)
- WLS: Zaki syndrome (OMIM:619648, 1/8)
- WT1: Meacham syndrome (ORPHA:3097, occasional); Meacham Winn Culler Syndrome (OMIM:608978, 1/13)
- XRCC2: Fanconi anemia complementation group U (OMIM:617247, 1/1); Fanconi anemia (ORPHA:84, occasional)
- YY1AP1: Grange syndrome (ORPHA:79094, occasional)
- ZBTB7A: macrocephaly, neurodevelopmental delay, lymphoid hyperplasia, and persistent fetal hemoglobin (OMIM:619769, 1/12)
- ZEB2: Mowat-Wilson syndrome (OMIM:235730); Mowat-Wilson syndrome due to a ZEB2 point mutation (ORPHA:261552, very rare)
- ZFX (zinc finger protein X-linked): intellectual developmental disorder, X-linked, syndromic 37 (OMIM:301118, 5/15)
- ZIC3: heterotaxy, visceral, 1, X-linked (OMIM:306955, 1/2)
- ZMIZ1 (zinc finger MIZ-type containing 1): neurodevelopmental disorder with dysmorphic facies and distal skeletal anomalies (OMIM:618659)
- ZMPSTE24: Restrictive dermopathy (ORPHA:1662, very frequent); restrictive dermopathy 1 (OMIM:275210)
- ZMYM2: neurodevelopmental-craniofacial syndrome with variable renal and cardiac abnormalities (OMIM:619522, 2/19)
- ZNF148 (zinc finger protein 148): global developmental delay, absent or hypoplastic corpus callosum, and dysmorphic facies (OMIM:617260, 1/4)
- ZNF699: DEGCAGS syndrome (OMIM:619488, 1/13)

Genes in whose patients this phenotype was looked for and not seen (4):
- COQ4 (coenzyme Q4): neonatal encephalomyopathy-cardiomyopathy-respiratory distress syndrome (OMIM:616276, 0/2)
- NIPBL (NIPBL cohesin loading factor): Cornelia de Lange syndrome 1 (OMIM:122470, 0/1)
- TGFBR1 : Loeys-Dietz syndrome 1 (OMIM:609192, 0/1)
- TGFBR2 : Loeys-Dietz syndrome 2 (OMIM:610168, 0/1)

Further genes annotated to more specific terms (6):
CCT3, ATP6V1E1, FOXP2, CALM3, NCAPG2, BPTF
